Organism: Gallus gallus
Source: Gene Ontology annotations
Aspect: biological process
Evidence codes: IEA electronic annotation

Genes annotated directly (2):
- METTL21A (methyltransferase like 21A): involved in, IEA
- PDCD5 (programmed cell death 5): involved in, IEA

GO term: negative regulation of protein folding
Any process that stops, prevents or reduces the frequency, rate or extent of protein folding.
Identifier: GO:1903333
Synonyms: down regulation of protein folding; down-regulation of protein folding; downregulation of protein folding
Parent terms: is a negative regulation of cellular process; is a regulation of protein folding
Regulates: negatively regulates protein folding
